# AGGGAUU

Organism: Rattus norvegicus
Source: miEAA, miRBase Seed family mature

microRNAs (1):
rno-miR-541-5p
